Organism: Dictyostelium discoideum
Source: Gene Ontology annotations
Aspect: biological process
Evidence codes: IBA biological aspect of ancestor; IEA electronic annotation; IGI genetic interaction; IMP mutant phenotype; ISS sequence or structural similarity; TAS traceable author statement

Genes annotated directly (12):
- cak1-1 (casein kinase I): acts upstream of or within, IMP PMID:10880352 | involved in, IEA
- cak1-2 (casein kinase I): acts upstream of or within, IMP PMID:10880352 | involved in, IEA
- casK (CK2 family protein kinase): involved in, TAS PMID:10880352
- dotA (DOT1 domain-containing protein): involved in, IMP PMID:21187070; IBA
- exo1 (5'3'-exonuclease N- and I-domain-containing protein): acts upstream of or within, ISS | involved in, IBA
- ino80 (CHR group protein): acts upstream of or within, ISS | involved in, IBA; IEA
- msh2: involved in, ISS
- rad50: involved in, ISS
- rad6 (ubiquitin-conjugating enzyme E2): involved in, IBA; IEA
- recA (DNA recombination protein): acts upstream of or within, IGI PMID:15084313 | involved in, IEA
- repG (flap structure specific endonuclease 1): acts upstream of or within, ISS | involved in, IBA
- rfc3 (replication factor C subunit): involved in, IBA; IEA

Genes annotated directly: involved in, IEA (57):
magA, mus81, DDB_G0274901, DDB_G0271088, lig4, MYH, DDB_G0275905, pif1, DDB_G0269080, mgm101, DDB_G0279021, dnapkcs, msh6, DDB_G0288747, uglA, DDB_G0291466, DDB_G0283189, uglB, DDB_G0295759, DDB_G0274195, ercc4, ogg1, DDB_G0282299, mgmt, DDB_G0269406,
DDB_G0293414, DDB_G0294290, DDB_G0293212, DDB_G0267820, DDB_G0274841, lig3, DDB_G0287149, DDB_G0293476, DDB_G0284507, lig1, apnB, DDB_G0284227, polD2, apeA, DDB_G0291872, DDB_G0268216, DDB_G0287069, polB, DDB_G0268430, apnA, gtf2h2, wrn, DDB_G0284387, DDB_G0295789, DDB_G0293300,
rad4, DDB_G0284139, DDB_G0279231, ercc1, xrcc3, DDB_G0284175, ercc6

Genes annotated directly: involved in, IBA (27):
- mnat1 (CDK-activating kinase assembly factor MAT1)
- atr1 (ATR subfamily protein kinase)
- DDB_G0281151 (5'3'-exonuclease N- and I-domain-containing protein)
- DDB_G0274075 (SNF2-related domain-containing protein)
- abcH3 (metallophosphoesterase domain-containing protein)
- DDB_G0287103 (timeless family protein)
- DDB_G0273053 (SNF2-related domain-containing protein)
- rfc5 (replication factor C subunit)
- DDB_G0267904 (hypothetical protein)
- DDB_G0274965 (CHR group protein)
- rad1 (checkpoint clamp complex protein)
- DDB_G0279589 (hypothetical protein)
- top3 (DNA topoisomerase III)
- mip1-2 (MEK1 interacting protein 1)
- rfc2 (replication factor C subunit)
- mip1-1 (MEK1 interacting protein 1)
- rfc4 (replication factor C subunit)
- helE (CHR group protein)
- DDB_G0292744 (hypothetical protein)
- DDB_G0288873 (CHR group protein)
- DDB_G0282747 (mitotic spindle assembly checkpoint protein MAD2B)
- DDB_G0276873 (hypothetical protein)
- repE (UV-damaged DNA binding protein1)
- DDB_G0272082 (C3HC4-type zinc finger-containing protein)
- DDB_G0290275 (hypothetical protein)
- DG1080 (CHR group protein)
- DDB_G0282115 (C3HC4-type zinc finger-containing protein)

Genes annotated directly: acts upstream of or within, ISS | involved in, IEA (6):
blm DDB_G0273139 DDB_G0273611 DDB_G0285287 polZ xrcc2

Genes annotated directly: involved in, IEA; IBA (6):
DDB_G0273869, rad17, DDB_G0281991, DDB_G0273125, MTH, rad9

Genes annotated directly: acts upstream of or within, ISS (5):
adprt1B, PNKP, polD1, rad18, smc6

Further genes annotated to more specific terms (91):
- mcm7 (MCM family protein)
- DDB_G0276689 (hypothetical protein)
- ku70 (ATP-dependent DNA helicase)
- mlh3
- arpG (actin related protein 8)
- repD (transcription factor IIH component)
- dclre1
- DDB_G0267556 (CHR group protein)
- DDB_G0279669 (hypothetical protein)
- DDB_G0272384 (ATP-dependent DNA helicase RecQ family protein)
- DDB_G0284785 (hypothetical protein)
- pms1
- repB (transcription factor IIH subunit)
- DDB_G0283749 (hypothetical protein)
- polA1 (DNA polymerase alpha catalytic subunit)
- DDB_G0269692 (hypothetical protein)
- DDB_G0268092 (hypothetical protein)
- DDB_G0284015 (BRCT domain-containing protein)
- DDB_G0268288 (hypothetical protein)
- exdl2A (3'-5' exonuclease domain-containing protein)
- mtmr15 (myotubularin related protein 15)
- gtf2h3 (general transcription factor IIH, polypeptide 3)
- DDB_G0294609 (hypothetical protein)
- rad54b (CHR group protein)
- gins2 (GINS complex subunit 2)
- adprt1A (NAD+ ADP-ribosyltransferase)
- DDB_G0274351 (5'-3' exonuclease domain-containing protein)
- smc5 (AAA ATPase domain-containing protein)
- DDB_G0279107 (hypothetical protein)
- gtf2h5 (transcription initiation factor IIH5)
- gins4 (GINS complex subunit 4)
- DDB_G0274275 (hypothetical protein)
- DDB_G0289141 (BRCT domain-containing protein)
- mcm6 (MCM family protein)
- msh4
- DDB_G0276867 (proliferating cell nuclear antigen family protein)
- DDB_G0282151 (hypothetical protein)
- DDB_G0277185 (hypothetical protein)
- xrcc4 (hypothetical protein)
- DDB_G0293624 (hypothetical protein)
- DDB_G0279223 (OB fold-containing protein, nucleic acid binding)
- cdc45 (cell division cycle protein 45)
- DDB_G0293866 (hypothetical protein)
- ku80 (ATP-dependent DNA helicase)
- DDB_G0272839 (histidine triad family protein)
- xrcc1 (BRCT domain-containing protein)
- DDB_G0287071 (hypothetical protein)
- ppp4C (protein phosphatase 4 catalytic subunit)
- mcm3 (MCM family protein)
- gtf2h4 (TFIIH subunit)
- hus1 (checkpoint clamp complex protein)
- BRIP1 (DEAD/DEAH box helicase)
- gtf2h1 (general transcription factor IIH component)
- DDB_G0283733 (hypothetical protein)
- adprt3 (NAD+ ADP-ribosyltransferase)
- rnaseh2a (RNase H2 subunit A)
- mcm8 (MCM family protein)
- DDB_G0286539 (hypothetical protein)
- DDB_G0283099 (HEAT repeat-containing protein)
- DDB_G0282695 (hypothetical protein)
- rpb9 (RNA polymerase II core subunit)
- PFP1 (DJ-1/ThiJ/PfpI family protein)
- mlh1
- rfa1 (OB fold-containing protein, nucleic acid binding)
- msh5
- mcm5 (MCM family protein)
- DDB_G0269486 (hypothetical protein)
- DDB_G0289341 (hypothetical protein)
- msh3
- mcm2 (MCM family protein)
- polA (3'-5' exonuclease domain-containing protein)
- DDB_G0282679 (hypothetical protein)
- DDB_G0277705 (hypothetical protein)
- msh1
- mcm4 (MCM family protein)
- DDB_G0285657 (hypothetical protein)
- pcna (proliferating cell nuclear antigen)
- mcm9 (MCM family protein)
- DDB_G0270428 (hypothetical protein)
- DDB_G0272158 (hypothetical protein)
- rcbA (repC-binding protein A)
- DDB_G0287633 (DSS1/SEM1 family protein)
- rad54 (CHR group protein)
- ddx1 (DEAD/DEAH box helicase)
- mre11 (3'-5' exonuclease)
- rfc1 (replication factor C subunit)
- exdl2B (3'-5' exonuclease domain-containing protein)
- DDB_G0277533 (WD40 repeat-containing protein)
- adprt4 (BRCT domain-containing protein)
- ercc8
- DDB_G0276977 (hypothetical protein)

GO term: DNA repair
The process of restoring DNA after damage. Genomes are subject to damage by chemical and physical agents in the environment (e.g. UV and ionizing radiations, chemical mutagens, fungal and bacterial toxins, etc.) and by free radicals or alkylating agents endogenously generated in metabolism. DNA is also damaged because of errors during its replication. A variety of different DNA repair pathways have been reported that include direct reversal, base excision repair, nucleotide excision repair, photoreactivation, bypass, double-strand break repair pathway, and mismatch repair pathway.
Identifier: GO:0006281
Parent terms: is a DNA metabolic process; is a DNA damage response
Child terms with annotated genes: single strand break repair (6); recombinational repair (64); DNA synthesis involved in DNA repair (3); base-excision repair (16); nucleotide-excision repair (25); mismatch repair (16); double-strand break repair (95); DNA alkylation repair (1); interstrand cross-link repair (10); mitochondrial DNA repair (1); DNA replication proofreading (2); UV-damage excision repair (2); guanine deglycation (1)
